Organism: Canis lupus familiaris
Source: Gene Ontology annotations
Aspect: biological process
Evidence codes: IEA electronic annotation; ISS sequence or structural similarity

Genes annotated directly (2):
- ADRB1 (adrenoceptor beta 1): involved in, ISS
- ADRB2 (adrenoceptor beta 2): involved in, IEA; ISS

GO term: positive regulation of cardiac muscle cell apoptotic process
Any process that increases the rate or extent of cardiac cell apoptotic process, a form of programmed cell death induced by external or internal signals that trigger the activity of proteolytic caspases whose actions dismantle a cardiac muscle cell and result in its death.
Identifier: GO:0010666
Parent terms: is a positive regulation of striated muscle cell apoptotic process; is a regulation of cardiac muscle cell apoptotic process
Regulates: positively regulates cardiac muscle cell apoptotic process
